microRNA set: RNF31
Species: Homo sapiens
Database: miEAA, NPInter precursor

microRNAs (2):
- hsa-mir-148b
- hsa-mir-148a
